Relations of Homo sapiens RPL15 in curated interaction databases, through Pathway Commons

RPL15 interacts with AAR2 (BioGRID) [PMID 28515276]; ABT1 (BioGRID) [PMID 33961781]; ACE2 (BioGRID) [PMID 36057605]; ACTB (IntAct/BioGRID) [PMID 28514442]; ACTBL2 (IntAct/BioGRID) [PMID 28514442]; ADARB1 (BioGRID) [PMID 32433965, 33961781]; AFG2A (BioGRID) [PMID 33961781]; AFG2B (BioGRID) [PMID 33961781]; AGO1 (IntAct) [PMID 17932509]; AGO2 (IntAct) [PMID 17932509]; AGR2 (BioGRID) [PMID 30575818]; AIMP1 (BioGRID) [PMID 22863883]; ANLN (BioGRID) [PMID 31586073]; API5 (BioGRID) [PMID 27684187]; ARIH2 (BioGRID) [PMID 31253590]; ARL10 (BioGRID) [PMID 35844135]; ARMCX3 (BioGRID) [PMID 33961781]; ARRB1 (IntAct/BioGRID) [PMID 21988832]; ARRB2 (IntAct/BioGRID) [PMID 17620599]; ASB18 (BioGRID) [PMID 24337577]; ASH1L (BioGRID) [PMID 33961781]; ASH2L (BioGRID) [PMID 33961781]; ATG13 (BioGRID) [PMID 35271311]; ATXN1 (IntAct) [PMID 32814053]; ATXN3 (BioGRID) [PMID 30455355].
RPL15 interacts with AURKB (BioGRID) [PMID 31586073]; BAG1 (BioGRID) [PMID 34428256]; BAP1 (BioGRID) [PMID 35446349]; BBX (BioGRID) [PMID 33961781]; BIRC3 (BioGRID) [PMID 30948266]; BMI1 (IntAct) [PMID 34316702]; BMS1 (BioGRID) [PMID 33961781]; BRCA1 (BioGRID) [PMID 26831064]; BRD4 (BioGRID) [PMID 31239290]; BRIX1 (BioGRID) [PMID 33961781]; BTF3 (BioGRID) [PMID 33644029]; BTRC (BioGRID) [PMID 36199071]; C1QBP (IntAct/BioGRID) [PMID 28514442]; CAND1 (IntAct/BioGRID) [PMID 21145461]; CAPZB (BioGRID) [PMID 35271311]; CCDC59 (BioGRID) [PMID 33961781]; CCDC86 (BioGRID) [PMID 33961781]; CCNF (BioGRID) [PMID 33729478, 36114006]; CDH1 (BioGRID) [PMID 25468996]; CDK12 (BioGRID) [PMID 33961781]; CDK7 (BioGRID) [PMID 36042349]; CDK9 (BioGRID) [PMID 26209609]; CEBPZ (BioGRID) [PMID 33961781]; CENPC (BioGRID) [PMID 33961781]; CENPU (BioGRID) [PMID 33961781].
RPL15 interacts with CEP135 (IntAct) [PMID 35709258]; CEP250 (BioGRID) [PMID 23443559]; CEP63 (IntAct) [PMID 35709258]; CFTR (IntAct/BioGRID) [PMID 26618866, 29924966, 36012204]; CHD3 (BioGRID) [PMID 28977666]; CHD4 (BioGRID) [PMID 28977666]; CHMP4B (BioGRID) [PMID 31586073]; CHMP4C (BioGRID) [PMID 31586073]; CIT (BioGRID) [PMID 31586073]; CLASP2 (BioGRID) [PMID 33961781]; CLNS1A (IntAct/BioGRID) [PMID 28514442, 33961781]; CMTR1 (BioGRID) [PMID 30320910]; CNBP (IntAct/BioGRID) [PMID 28514442, 33961781]; COIL (BioGRID) [PMID 34079125]; COPRS (IntAct/BioGRID) [PMID 28514442, 33961781]; COPS5 (IntAct/BioGRID) [PMID 21145461]; COPS6 (IntAct/BioGRID/HPRD) [PMID 16169070, 21145461]; CTBP1 (IntAct) [PMID 31041561]; CTCF (BioGRID) [PMID 30459231]; CUEDC1 (IntAct/BioGRID) [PMID 28514442]; CUL1 (IntAct/BioGRID) [PMID 21145461]; CUL2 (IntAct/BioGRID) [PMID 21145461]; CUL3 (IntAct/BioGRID) [PMID 21145461, 35563538]; CUL4A (IntAct/BioGRID) [PMID 21145461]; CUL4B (IntAct/BioGRID) [PMID 21145461].
RPL15 interacts with CUL5 (IntAct/BioGRID) [PMID 21145461]; CUL7 (BioGRID) [PMID 24711643]; CYLD (BioGRID) [PMID 27591049]; DARS1 (BioGRID) [PMID 22863883]; DCAF1 (IntAct/BioGRID) [PMID 28514442, 33961781]; DCUN1D1 (IntAct/BioGRID) [PMID 21145461]; DDA1 (BioGRID) [PMID 33961781]; DDRGK1 (BioGRID) [PMID 32160526, 32807901]; DDX10 (BioGRID) [PMID 33961781]; DDX21 (BioGRID) [PMID 33961781]; DDX24 (BioGRID) [PMID 26344197, 33961781]; DDX51 (BioGRID) [PMID 33961781]; DDX54 (BioGRID) [PMID 33961781]; DDX55 (BioGRID) [PMID 33961781]; DHFR2 (BioGRID) [PMID 34079125]; DHX36 (BioGRID) [PMID 33961781]; DHX57 (BioGRID) [PMID 33961781]; DHX8 (BioGRID) [PMID 26186194]; DICER1 (IntAct/BioGRID) [PMID 28514442]; DIMT1 (BioGRID) [PMID 27684187]; DKC1 (BioGRID) [PMID 33961781]; DNAJB6 (BioGRID) [PMID 33957083]; DNAJC1 (BioGRID) [PMID 33957083]; DNAJC13 (BioGRID) [PMID 33961781]; DNAJC15 (BioGRID) [PMID 33957083].
RPL15 interacts with DNAJC16 (BioGRID) [PMID 33957083]; DNAJC19 (BioGRID) [PMID 33957083]; DNAJC2 (BioGRID) [PMID 33957083, 35271311]; DNAJC25 (BioGRID) [PMID 33957083]; DOT1L (BioGRID) [PMID 35850772]; DRG1 (BioGRID) [PMID 35271311]; DUSP11 (BioGRID) [PMID 33961781]; DUX4 (IntAct/BioGRID) [PMID 26816005]; DYNC1I2 (BioGRID) [PMID 34079125]; EBNA1BP2 (BioGRID) [PMID 33961781]; ECT2 (BioGRID) [PMID 31586073]; EEF1A1 (BioGRID) [PMID 22939629]; EEF1D (BioGRID) [PMID 22939629]; EEF1E1 (BioGRID) [PMID 22863883]; EFTUD2 (BioGRID) [PMID 28515276]; EIF2S1 (BioGRID) [PMID 22863883]; EIF2S2 (BioGRID) [PMID 26344197]; EIF3E (IntAct/BioGRID) [PMID 26496610]; EIF4A3 (BioGRID) [PMID 23084401]; EIF4ENIF1 (BioGRID) [PMID 34133714]; EMC9 (BioGRID) [PMID 35271311]; ENY2 (BioGRID) [PMID 35271311]; ERBIN (IntAct) [PMID 31585087]; ESR1 (IntAct) [PMID 21182205]; ETS2 (IntAct) [PMID 35914814].
RPL15 interacts with EXOSC10 (BioGRID) [PMID 33961781]; EZH2 (BioGRID) [PMID 36517590]; FAM90A1 (IntAct) [PMID 35016035]; FANCD2 (BioGRID) [PMID 31180492]; FAU (IntAct) [PMID 25901680, 29143818]; FBL (BioGRID) [PMID 22939629]; FBXW7 (BioGRID) [PMID 33658012]; FGF13 (BioGRID) [PMID 33961781]; FN1 (IntAct/BioGRID) [PMID 19738201]; FNTA (BioGRID) [PMID 33961781]; FOLR1 (BioGRID) [PMID 34185411]; FTSJ3 (BioGRID) [PMID 33961781]; FZR1 (BioGRID) [PMID 33306668]; G3BP1 (BioGRID) [PMID 35271311]; G3BP2 (IntAct/BioGRID) [PMID 34901782, 35271311]; GABARAP (IntAct) [PMID 20562859]; GABARAPL1 (IntAct) [PMID 20562859]; GABARAPL2 (IntAct) [PMID 20562859]; GLI4 (BioGRID) [PMID 33961781]; GNL2 (BioGRID) [PMID 33961781]; GNL3 (BioGRID) [PMID 22939629]; GPATCH4 (IntAct/BioGRID) [PMID 28514442, 33961781]; GRB7 (IntAct/BioGRID) [PMID 31980649]; GSK3A (IntAct/BioGRID) [PMID 30824926]; GTF3C2 (BioGRID) [PMID 33961781].
RPL15 interacts with GTF3C3 (BioGRID) [PMID 33961781]; GTF3C6 (BioGRID) [PMID 33961781]; GTPBP4 (BioGRID) [PMID 33961781]; H1-4 (BioGRID) [PMID 33961781]; H1-8 (BioGRID) [PMID 33961781]; H4C1 (BioGRID) [PMID 30804502]; H4C11 (BioGRID) [PMID 30804502]; H4C12 (BioGRID) [PMID 30804502]; H4C13 (BioGRID) [PMID 30804502]; H4C14 (BioGRID) [PMID 30804502]; H4C15 (BioGRID) [PMID 30804502]; H4C16 (BioGRID) [PMID 30804502]; H4C2 (BioGRID) [PMID 30804502]; H4C3 (BioGRID) [PMID 30804502]; H4C4 (BioGRID) [PMID 30804502]; H4C5 (BioGRID) [PMID 30804502]; H4C6 (BioGRID) [PMID 30804502]; H4C8 (BioGRID) [PMID 30804502]; H4C9 (BioGRID) [PMID 30804502]; HDAC2 (BioGRID) [PMID 30737378]; HDAC6 (BioGRID) [PMID 35676659]; HERC5 (BioGRID) [PMID 33961781]; HEY1 (BioGRID) [PMID 27129302]; HMGB1 (IntAct/BioGRID) [PMID 29721183]; HNRNPU (IntAct/BioGRID) [PMID 26496610].
RPL15 interacts with HSPA5 (BioGRID) [PMID 36042349]; HTT (IntAct) [PMID 32814053]; HUWE1 (BioGRID) [PMID 25147182]; IARS1 (BioGRID) [PMID 22863883]; IFI16 (BioGRID) [PMID 31665637]; IGF1R (IntAct) [PMID 31585087]; IL7R (BioGRID) [PMID 23151878]; ILF2 (BioGRID) [PMID 26186194]; ILF3 (BioGRID) [PMID 22939629, 35271311]; IMPDH2 (BioGRID) [PMID 22939629]; INS (BioGRID) [PMID 32457219]; IPO7 (BioGRID) [PMID 33961781]; ITFG1 (BioGRID) [PMID 25437307]; JUN (IntAct) [PMID 25609649]; KCNK3 (IntAct) [PMID 36012204]; KDF1 (BioGRID) [PMID 32239614]; KIF14 (BioGRID) [PMID 31586073]; KIF20A (BioGRID) [PMID 31586073]; KIF23 (BioGRID) [PMID 31586073, 33961781]; KLHDC3 (IntAct/BioGRID) [PMID 28514442, 33961781]; KMT5A (IntAct/BioGRID) [PMID 24981860]; KRAS (BioGRID) [PMID 27684187]; KRR1 (BioGRID) [PMID 33961781]; L1TD1 (IntAct) [PMID 25702638]; LARP7 (BioGRID) [PMID 26725010, 29845934].
RPL15 interacts with LCK (BioGRID) [PMID 34079125]; LGALS9 (BioGRID) [PMID 31995728]; LIN28A (IntAct/BioGRID) [PMID 33961781, 34816099]; LLPH (BioGRID) [PMID 33961781]; LRP4 (IntAct) [PMID 31585087]; LRRK2 (IntAct) [PMID 31046837]; LUC7L2 (BioGRID) [PMID 22939629]; LYAR (BioGRID) [PMID 33961781]; MACROH2A1 (BioGRID) [PMID 33961781]; MACROH2A2 (IntAct/BioGRID) [PMID 28514442]; MAFB (BioGRID) [PMID 31822558]; MAGEB10 (IntAct/BioGRID) [PMID 28514442, 33961781]; MAGEB2 (BioGRID) [PMID 33961781]; MAGOH (IntAct/BioGRID) [PMID 23084401]; MAP1LC3B (BioGRID) [PMID 31006538]; MAP3K14 (IntAct/BioGRID) [PMID 31980649]; MAP7 (BioGRID) [PMID 33961781]; MAPT (IntAct) [PMID 26269332, 35063084]; MARCKS (BioGRID) [PMID 34079125]; MATR3 (BioGRID) [PMID 29511296]; MAX (BIND) [PMID 12808131]; MBD4 (BioGRID) [PMID 31476572]; MCM10 (BioGRID) [PMID 33961781]; MCM2 (BioGRID) [PMID 25963833]; MDM2 (IntAct/BioGRID) [PMID 24124579, 28514442, 33961781].
RPL15 interacts with MDM4 (BioGRID) [PMID 33961781]; MECP2 (IntAct/BioGRID) [PMID 28514442]; MEN1 (BioGRID) [PMID 35850772]; MEOX2 (IntAct/BioGRID) [PMID 25416956, 32296183]; MEPCE (BioGRID) [PMID 29845934]; METAP2 (BioGRID) [PMID 35271311]; METTL14 (IntAct/BioGRID) [PMID 29507755]; MICALL2 (BioGRID) [PMID 36307841]; MKI67 (IntAct/BioGRID) [PMID 26949251]; MRAP (IntAct/BioGRID) [PMID 30021884]; MTDH (IntAct/BioGRID) [PMID 34591612]; MTF1 (BioGRID) [PMID 28416769]; MYBBP1A (BioGRID) [PMID 33961781]; MYC (BIND/BioGRID) [PMID 12808131, 29467282, 35013218, 36424410]; MYCN (BioGRID) [PMID 35013218]; MYO18A (IntAct/BioGRID) [PMID 28514442]; NAA40 (BioGRID) [PMID 33916271]; NAP1L1 (IntAct/BioGRID) [PMID 22939629, 28514442, 33961781]; NCAPD3 (IntAct) [PMID 29028794]; NCAPH (BioGRID) [PMID 35271311]; NCL (BioGRID) [PMID 22939629, 27049334]; NDN (BioGRID) [PMID 32529326]; NEDD8 (IntAct/BioGRID) [PMID 21145461]; NEK4 (IntAct/BioGRID) [PMID 25798074]; NF2 (BioGRID) [PMID 26549023].
RPL15 interacts with NFX1 (BioGRID) [PMID 31059266]; NGB (BioGRID) [PMID 31405213]; NIFK (BioGRID) [PMID 22939629]; NIP7 (BioGRID) [PMID 33961781]; NKTR (BioGRID) [PMID 33961781]; NLE1 (IntAct/BioGRID) [PMID 28514442, 33961781]; NOC2L (BioGRID) [PMID 33961781]; NOL6 (BioGRID) [PMID 33961781]; NOL8 (BioGRID) [PMID 33961781]; NOLC1 (BioGRID) [PMID 22939629]; NOP2 (BioGRID) [PMID 22939629, 33961781]; NOP56 (BioGRID) [PMID 12777385, 22939629]; NPM1 (IntAct/BioGRID) [PMID 26496610, 33961781, 35271311]; NPM3 (IntAct/BioGRID) [PMID 24981860, 33961781, 35271311]; NR2C2 (BioGRID) [PMID 30463901]; NSA2 (BioGRID) [PMID 33961781]; NSD2 (BioGRID) [PMID 31248990]; NSMCE4A (BioGRID) [PMID 33961781]; NSUN4 (BioGRID) [PMID 33961781]; NTRK1 (BioGRID) [PMID 25921289]; NUDCD2 (BioGRID) [PMID 32665550]; NVL (BioGRID) [PMID 33961781]; OBSL1 (BioGRID) [PMID 24711643]; PA2G4 (IntAct/BioGRID) [PMID 15064750, 19946338, 33479117]; PABPC1 (BioGRID) [PMID 24981860, 26344197].
RPL15 interacts with PABPC4 (BioGRID) [PMID 26344197]; PAGE4 (BioGRID) [PMID 32698014]; PAK4 (IntAct) [PMID 29100370]; PAN2 (BioGRID) [PMID 23398456]; PANX1 (BioGRID) [PMID 34079125]; PCBP1 (BioGRID) [PMID 27684187]; PDCD11 (BioGRID) [PMID 33961781]; PDGFB (IntAct/BioGRID) [PMID 28514442, 33961781]; PDZD8 (BioGRID) [PMID 35271311]; PHB1 (BioGRID) [PMID 27025967]; PHF10 (BioGRID) [PMID 33961781]; PIAS1 (BioGRID) [PMID 34537242]; PIH1D1 (BioGRID) [PMID 28515276]; PIPSL (BioGRID) [PMID 33961781]; PLEKHA4 (BioGRID) [PMID 31091453]; PMFBP1 (IntAct/BioGRID) [PMID 30021884]; PNMA8A (BioGRID) [PMID 33961781]; POLR1G (BioGRID) [PMID 34079125]; POLR2C (BioGRID) [PMID 34079125]; PPAN (BioGRID) [PMID 33961781]; PPIE (BioGRID) [PMID 27684187]; PPP1CA (BioGRID) [PMID 29669786]; PPP1CC (BioGRID) [PMID 30344098]; PRC1 (BioGRID) [PMID 31586073]; PRKCB (IntAct/BioGRID) [PMID 31980649].
RPL15 interacts with PRKN (BioGRID) [PMID 32929329, 35256949, 35509820]; PRKRA (BioGRID) [PMID 33961781]; PRMT5 (IntAct/BioGRID) [PMID 28514442]; PRNP (BioGRID) [PMID 36543142]; PRPF8 (BioGRID) [PMID 28515276]; PRR11 (BioGRID) [PMID 26186194]; PSME3 (IntAct/BioGRID) [PMID 28514442]; PSME3IP1 (IntAct/BioGRID) [PMID 28514442, 33961781]; PSPC1 (BioGRID) [PMID 35271311]; PTPN6 (IntAct/BioGRID) [PMID 31980649]; PUM3 (IntAct/BioGRID) [PMID 28514442, 33961781]; PURA (BioGRID) [PMID 33961781]; PWP1 (IntAct/BioGRID) [PMID 28514442, 33961781]; PWP2 (BioGRID) [PMID 33961781]; PXN (BIND) [PMID 15163412]; QARS1 (BioGRID) [PMID 22863883]; RAB35 (BioGRID) [PMID 34079125]; RAB5A (IntAct/BioGRID) [PMID 31980649]; RACK1 (IntAct/BioGRID) [PMID 22939629, 25901680, 29143818, 35271311]; RAF1 (BioGRID) [PMID 36244648]; RARA (BioGRID) [PMID 26496610, 33961781, 35271311]; RBM19 (BioGRID) [PMID 33961781]; RBM28 (BioGRID) [PMID 33961781]; RBM34 (IntAct/BioGRID) [PMID 28514442, 33961781]; RBM39 (BioGRID) [PMID 28302793].
RPL15 interacts with RBM4 (BioGRID) [PMID 33961781]; RBM4B (BioGRID) [PMID 26186194, 33961781]; RBM5 (BioGRID) [PMID 33961781]; RBM8A (BioGRID) [PMID 35271311]; RBX1 (BioGRID) [PMID 30349055]; RC3H1 (BioGRID) [PMID 30209976]; RC3H2 (BioGRID) [PMID 30209976]; RCHY1 (BioGRID) [PMID 34091597]; RECQL4 (BioGRID) [PMID 29229926, 34921745]; REST (BioGRID) [PMID 27976729]; REXO4 (BioGRID) [PMID 33961781]; RHOB (BioGRID) [PMID 34079125]; RIOK1 (IntAct/BioGRID) [PMID 28514442, 29384474]; RNF113A (BioGRID) [PMID 35819319]; RNF151 (BioGRID) [PMID 33961781]; RNF2 (BioGRID) [PMID 24457600]; RNF31 (BioGRID) [PMID 27545878]; RNF4 (BioGRID) [PMID 29180619]; RPA1 (BioGRID) [PMID 24332808]; RPA2 (BioGRID) [PMID 24332808]; RPA3 (BioGRID) [PMID 24332808]; RPF1 (BioGRID) [PMID 33961781]; RPF2 (BioGRID) [PMID 33961781]; RPL10 (IntAct/BioGRID) [PMID 26344197, 26496610]; RPL10A (IntAct/BioGRID) [PMID 22939629, 25901680, 26344197, 29143818, 35271311].
RPL15 interacts with RPL10L (IntAct/BioGRID) [PMID 22939629, 25901680, 26344197, 29143818, 33479117]; RPL11 (IntAct/BioGRID) [PMID 22939629, 25901680, 26344197, 29143818, 33479117, 33961781 and 1 more]; RPL12 (BioGRID) [PMID 22939629, 26344197]; RPL13 (IntAct/BioGRID) [PMID 22863883, 22939629, 25901680, 26186194, 26344197, 29143818 and 2 more]; RPL13A (IntAct/BioGRID) [PMID 25901680, 26344197, 29143818, 33479117, 33961781]; RPL14 (IntAct/BioGRID) [PMID 22939629, 25901680, 26186194, 26344197, 29143818, 33479117 and 1 more]; RPL17 (IntAct/BioGRID) [PMID 22939629, 25901680, 26344197, 29143818, 33479117]; RPL18 (IntAct/BioGRID) [PMID 22939629, 25901680, 26344197, 29143818, 33479117]; RPL18A (IntAct/BioGRID) [PMID 22939629, 25901680, 26344197, 29143818, 33479117]; RPL19 (IntAct/BioGRID) [PMID 22939629, 25901680, 26344197, 29143818, 33479117]; RPL21 (IntAct/BioGRID) [PMID 22863883, 22939629, 25901680, 26344197, 29143818, 33479117]; RPL22 (IntAct/BioGRID) [PMID 22939629, 25901680, 26344197, 29143818, 33479117]; RPL23 (IntAct/BioGRID) [PMID 22939629, 25901680, 26344197, 29143818]; RPL23A (IntAct/BioGRID) [PMID 22863883, 22939629, 25901680, 26344197, 29143818, 33479117]; RPL24 (IntAct/BioGRID) [PMID 22863883, 22939629, 25901680, 26344197, 29143818, 33479117]; RPL26 (IntAct/BioGRID) [PMID 22863883, 25901680, 26344197, 29143818, 33479117, 33961781]; RPL26L1 (BioGRID) [PMID 26344197, 33961781]; RPL27 (IntAct/BioGRID) [PMID 25901680, 26344197, 29143818, 33479117]; RPL27A (IntAct/BioGRID) [PMID 22939629, 25901680, 26344197, 29143818, 33479117, 33961781]; RPL28 (IntAct) [PMID 25901680, 29143818, 33479117]; RPL29 (IntAct) [PMID 25901680, 29143818, 33479117]; RPL3 (IntAct/BioGRID) [PMID 22863883, 22939629, 25901680, 26344197, 29143818, 33479117 and 1 more]; RPL30 (IntAct/BioGRID) [PMID 22939629, 25901680, 26344197, 29143818, 33479117, 33961781]; RPL31 (IntAct/BioGRID) [PMID 22939629, 25901680, 26344197, 29143818]; RPL32 (IntAct/BioGRID) [PMID 22939629, 25901680, 29143818, 33479117].
RPL15 interacts with RPL34 (IntAct/BioGRID) [PMID 25901680, 26344197, 29143818, 33479117]; RPL35 (IntAct/BioGRID) [PMID 25901680, 26344197, 29143818, 33479117, 35271311]; RPL35A (IntAct/BioGRID) [PMID 25901680, 26344197, 29143818, 33479117]; RPL36 (IntAct/BioGRID) [PMID 22863883, 24981860, 25901680, 26344197, 29143818, 33479117 and 1 more]; RPL36A (IntAct) [PMID 25901680, 29143818, 33479117]; RPL36AL (BioGRID) [PMID 33961781]; RPL37 (IntAct) [PMID 25901680, 29143818, 33479117]; RPL37A (IntAct/BioGRID) [PMID 22939629, 25901680, 26344197, 28514442, 29143818, 33479117 and 1 more]; RPL38 (IntAct/BioGRID) [PMID 25901680, 26344197, 29143818, 33479117]; RPL39 (IntAct) [PMID 25901680, 29143818, 33479117]; RPL3L (BioGRID) [PMID 26344197]; RPL4 (IntAct/BioGRID) [PMID 22939629, 25901680, 26344197, 29143818, 33479117, 33961781]; RPL41 (IntAct) [PMID 25901680, 29143818]; RPL5 (IntAct/BioGRID) [PMID 22939629, 25901680, 26344197, 29143818, 33479117, 35271311]; RPL6 (IntAct/BioGRID) [PMID 22939629, 24981860, 25901680, 26344197, 29143818, 33479117]; RPL7 (IntAct/BioGRID) [PMID 22939629, 25901680, 26344197, 29143818, 33479117]; RPL7A (IntAct/BioGRID) [PMID 22863883, 22939629, 24981860, 25901680, 26344197, 29143818 and 2 more]; RPL7L1 (BioGRID) [PMID 33961781]; RPL8 (IntAct/BioGRID) [PMID 22939629, 25901680, 26186194, 26344197, 29143818, 33479117]; RPL9 (IntAct/BioGRID) [PMID 22939629, 25901680, 26344197, 29143818, 33479117]; RPL9P7 (IntAct/BioGRID) [PMID 22939629, 25901680, 26344197, 29143818, 33479117]; RPL9P8 (IntAct/BioGRID) [PMID 22939629, 25901680, 26344197, 29143818, 33479117]; RPLP0 (BioGRID) [PMID 22863883, 26344197, 33961781]; RPLP0P6 (BioGRID) [PMID 22939629]; RPLP1 (BioGRID) [PMID 26344197].
RPL15 interacts with RPLP2 (BioGRID) [PMID 26344197]; RPS10 (IntAct/BioGRID) [PMID 25901680, 26344197, 29143818]; RPS10P5 (BioGRID) [PMID 22939629]; RPS11 (IntAct/BioGRID) [PMID 22939629, 25901680, 26344197, 29143818]; RPS12 (IntAct/BioGRID) [PMID 22939629, 26344197, 29143818]; RPS13 (IntAct/BioGRID) [PMID 22939629, 25901680, 26344197, 29143818]; RPS14 (IntAct/BioGRID) [PMID 22939629, 25901680, 26344197, 28514442, 29143818, 33961781]; RPS15 (IntAct/BioGRID) [PMID 25901680, 26344197, 29143818]; RPS15A (IntAct/BioGRID) [PMID 22939629, 25901680, 26344197, 29143818]; RPS16 (IntAct/BioGRID) [PMID 22939629, 25901680, 26344197, 29143818, 35271311]; RPS17 (IntAct) [PMID 25901680, 29143818]; RPS18 (IntAct/BioGRID) [PMID 25901680, 26344197, 29143818]; RPS19 (IntAct/BioGRID) [PMID 22939629, 25901680, 26344197, 29143818]; RPS2 (IntAct/BioGRID) [PMID 22939629, 25901680, 26344197, 29143818]; RPS20 (IntAct/BioGRID) [PMID 22939629, 25901680, 26344197, 29143818]; RPS21 (IntAct/BioGRID) [PMID 22939629, 25901680, 29143818]; RPS23 (IntAct/BioGRID) [PMID 22939629, 25901680, 26344197, 29143818]; RPS24 (IntAct/BioGRID) [PMID 22939629, 25901680, 29143818]; RPS25 (IntAct/BioGRID) [PMID 22939629, 25901680, 26344197, 29143818]; RPS26 (IntAct/BioGRID) [PMID 22939629, 25901680, 26344197, 29143818]; RPS27 (IntAct/BioGRID) [PMID 25901680, 26344197, 29143818]; RPS27A (IntAct/BioGRID) [PMID 22939629, 25901680, 29143818]; RPS27L (BioGRID) [PMID 22939629]; RPS28 (IntAct/BioGRID) [PMID 22939629, 25901680, 29143818]; RPS29 (IntAct) [PMID 25901680, 29143818].
RPL15 interacts with RPS3 (IntAct/BioGRID) [PMID 22939629, 25901680, 26344197, 29143818]; RPS3A (IntAct/BioGRID) [PMID 22939629, 25901680, 26344197, 29143818, 33961781]; RPS4X (IntAct/BioGRID) [PMID 22939629, 25901680, 26344197, 29143818]; RPS5 (IntAct/BioGRID) [PMID 22939629, 25901680, 26344197, 29143818]; RPS6 (IntAct/BioGRID) [PMID 22939629, 25901680, 26344197, 29143818, 33961781]; RPS7 (IntAct/BioGRID) [PMID 22939629, 25901680, 26344197, 29143818]; RPS8 (IntAct/BioGRID) [PMID 22939629, 25901680, 26344197, 29143818]; RPS9 (IntAct/BioGRID) [PMID 25901680, 26344197, 29143818]; RPSA (IntAct/BioGRID) [PMID 22939629, 25901680, 26344197, 29143818]; RRP12 (BioGRID) [PMID 33961781]; RRP1B (IntAct) [PMID 20926688]; RRP8 (BioGRID) [PMID 33961781]; RRS1 (BioGRID) [PMID 33961781]; RSBN1 (BioGRID) [PMID 33961781]; RSL24D1 (BioGRID) [PMID 33961781]; SAP30 (BioGRID) [PMID 33961781]; SDAD1 (BioGRID) [PMID 33961781]; SEC61B (BioGRID) [PMID 35271311]; SENP3 (BioGRID) [PMID 33961781]; SIRT7 (BioGRID) [PMID 22586326]; SLC25A5 (BioGRID) [PMID 22939629]; SNAI1 (BioGRID) [PMID 29331416]; SNRNP70 (BioGRID) [PMID 29802200]; SNU13 (BioGRID) [PMID 22939629]; SOX2 (BioGRID) [PMID 34732716].
RPL15 interacts with SPECC1L (IntAct/BioGRID) [PMID 28514442]; SPHK2 (BioGRID) [PMID 33961781]; SPP1 (BioGRID) [PMID 22779921]; SPTY2D1 (BioGRID) [PMID 33961781]; SRP19 (BioGRID) [PMID 35271311]; SRP68 (BioGRID) [PMID 35271311]; SRP9 (BioGRID) [PMID 35271311]; SRPK1 (BioGRID) [PMID 33961781]; SRPK2 (BioGRID) [PMID 33961781]; SRPK3 (BioGRID) [PMID 33961781]; SRSF1 (BioGRID) [PMID 33961781]; SRSF8 (BioGRID) [PMID 33961781]; STAU1 (IntAct/BioGRID) [PMID 15303970, 30948266, 33961781]; STIP1 (BioGRID) [PMID 33239621]; SURF6 (BioGRID) [PMID 33961781]; SYNE3 (BioGRID) [PMID 34079125]; TAF1 (BIND) [PMID 12808131]; TAF1B (BioGRID) [PMID 33961781]; TAF1C (BioGRID) [PMID 33961781]; TARBP2 (IntAct/BioGRID) [PMID 28514442]; TARDBP (BioGRID) [PMID 20020773]; TEX10 (BioGRID) [PMID 33961781]; TFAP2A (IntAct) [PMID 24835590]; TNF (BioGRID) [PMID 27545878]; TNS3 (IntAct) [PMID 31585087].
RPL15 interacts with TOMM70 (IntAct) [PMID 36217030]; TOP2A (BioGRID) [PMID 33961781, 35271311]; TOPORS (BioGRID) [PMID 33961781]; TP53 (BioGRID) [PMID 23443559, 32807901, 33961781]; TPT1 (IntAct) [PMID 27607350]; TRIM25 (BioGRID) [PMID 29117863, 33961781]; TRIM31 (BioGRID) [PMID 34650049]; TRIM41 (BioGRID) [PMID 33961781]; TRIM67 (BioGRID) [PMID 36215168]; TRMT1L (BioGRID) [PMID 33961781]; TSPYL1 (BioGRID) [PMID 33961781]; TSPYL2 (BioGRID) [PMID 33961781]; TSPYL5 (IntAct/BioGRID) [PMID 24981860]; TTF1 (BioGRID) [PMID 33961781]; TUFM (BioGRID) [PMID 22939629]; TUT7 (BioGRID) [PMID 33961781]; U2AF1 (BioGRID) [PMID 22939629]; U2AF2 (BioGRID) [PMID 22939629]; U2SURP (BioGRID) [PMID 33961781]; UBA52 (IntAct) [PMID 25901680, 29143818, 33479117]; UBE2O (IntAct/BioGRID) [PMID 28514442, 33961781, 36273042]; UBL4A (BioGRID) [PMID 23246001]; UFL1 (BioGRID) [PMID 32807901]; URB1 (BioGRID) [PMID 33961781]; URB2 (BioGRID) [PMID 33961781].
RPL15 interacts with USP15 (BioGRID) [PMID 33378683]; VASN (BioGRID) [PMID 22939629]; VCAM1 (IntAct) [PMID 22623428]; VRK1 (BioGRID) [PMID 28927264]; WDR5 (BioGRID) [PMID 33022573]; WDR77 (BioGRID) [PMID 28977470]; WWP2 (BioGRID) [PMID 31048545]; YAP1 (BioGRID) [PMID 25796446]; YTHDC2 (BioGRID) [PMID 33961781]; YWHAQ (BioGRID) [PMID 15161933]; ZBTB38 (BioGRID) [PMID 26186194]; ZC3H10 (BioGRID) [PMID 33961781]; ZC3H18 (IntAct/BioGRID) [PMID 29298432, 33961781]; ZC3H3 (BioGRID) [PMID 26186194, 33961781]; ZC3HAV1 (BioGRID) [PMID 33961781]; ZFP36L2 (BioGRID) [PMID 29449217]; ZFP62 (BioGRID) [PMID 33961781]; ZMYND8 (BioGRID) [PMID 33961781]; ZNF195 (BioGRID) [PMID 33961781]; ZNF346 (BioGRID) [PMID 33961781]; ZNF385D (IntAct/BioGRID) [PMID 30021884]; ZNF48 (BioGRID) [PMID 33961781]; ZNF512 (BioGRID) [PMID 33961781]; ZNF624 (BioGRID) [PMID 33961781]; ZNF687 (BioGRID) [PMID 33961781].
RPL15 interacts with ZNF692 (BioGRID) [PMID 33961781]; ZNF707 (BioGRID) [PMID 26186194]; ZNF714 (BioGRID) [PMID 33961781]; ZRANB1 (BioGRID) [PMID 35944360]; ZRANB2 (BioGRID) [PMID 33961781]; ZRSR2 (BioGRID) [PMID 26186194]; ZSWIM8 (BioGRID) [PMID 33961781].
RPL15 is in a complex with ACTA2 (CORUM) [PMID 12777385]; ACTG2 (CORUM) [PMID 12777385]; BRIX1 (CORUM) [PMID 12777385]; DDX21 (CORUM) [PMID 12777385]; DHX9 (CORUM) [PMID 12777385]; DICER1 (CORUM) [PMID 17507929]; EBNA1BP2 (CORUM) [PMID 12777385]; EEF1A1 (CORUM) [PMID 12777385]; EEF2 (CORUM) [PMID 12777385]; EIF6 (CORUM) [PMID 17507929]; FAU (CORUM) [PMID 14681386]; FBL (CORUM) [PMID 12777385]; GNL3 (CORUM) [PMID 12777385]; H1-10 (CORUM) [PMID 12777385]; H1-3 (CORUM) [PMID 12777385]; H2BC14 (CORUM) [PMID 12777385]; HNRNPA1 (CORUM) [PMID 12777385]; HNRNPM (CORUM) [PMID 12777385]; HNRNPU (CORUM) [PMID 12777385]; IGF2BP1 (CORUM) [PMID 12777385]; ILF2 (CORUM) [PMID 12777385]; ILF3 (CORUM) [PMID 12777385]; LUC7L2 (CORUM) [PMID 12777385]; LYAR (CORUM) [PMID 12777385]; MOV10 (CORUM) [PMID 17507929].
RPL15 is in a complex with MYBBP1A (CORUM) [PMID 12777385]; NAP1L1 (CORUM) [PMID 12777385]; NCL (CORUM) [PMID 12777385]; NOLC1 (CORUM) [PMID 12777385]; NOP56 (CORUM) [PMID 12777385]; NOP58 (CORUM) [PMID 12777385]; NPM1 (CORUM) [PMID 12777385]; PWP1 (CORUM) [PMID 12777385]; RBM28 (CORUM) [PMID 12777385]; RNA28S5 (IntAct) [PMID 14681455, 25901680, 26684695, 30075139, 34081545, 36517592]; RNA5-8S5 (IntAct) [PMID 14681455, 25901680, 26684695, 30075139, 34081545, 36517592]; RNA5S17 (IntAct) [PMID 14681455, 25901680, 26684695, 30075139, 34081545, 36517592]; RPL10 (IntAct/CORUM) [PMID 12777385, 14681386, 14681455, 25901680, 26684695, 30075139 and 2 more]; RPL10A (IntAct/CORUM) [PMID 12777385, 14681386, 14681455, 17507929, 25901680, 26684695 and 3 more]; RPL10L (IntAct) [PMID 14681455, 25901680, 30075139]; RPL11 (IntAct/CORUM) [PMID 12777385, 14681386, 14681455, 17507929, 25901680, 26684695 and 3 more]; RPL12 (IntAct/CORUM) [PMID 12777385, 14681386, 14681455, 17507929, 25901680, 26684695 and 3 more]; RPL13 (IntAct/CORUM) [PMID 12777385, 14681386, 14681455, 17507929, 25901680, 26684695 and 3 more]; RPL13A (IntAct/CORUM) [PMID 12777385, 14681386, 14681455, 25901680, 26684695, 30075139 and 2 more]; RPL14 (IntAct/CORUM) [PMID 12777385, 14681386, 14681455, 17507929, 25901680, 26684695 and 3 more]; RPL17 (IntAct/CORUM) [PMID 12777385, 14681386, 14681455, 25901680, 26684695, 30075139 and 2 more]; RPL18 (IntAct/CORUM) [PMID 12777385, 14681386, 14681455, 25901680, 26684695, 30075139 and 2 more]; RPL18A (IntAct/CORUM) [PMID 12777385, 14681386, 14681455, 17507929, 25901680, 26684695 and 3 more]; RPL19 (IntAct/CORUM) [PMID 12777385, 14681386, 14681455, 17507929, 25901680, 26684695 and 3 more]; RPL21 (IntAct/CORUM) [PMID 12777385, 14681386, 14681455, 17507929, 25901680, 26684695 and 3 more].
RPL15 is in a complex with RPL22 (CORUM) [PMID 12777385, 14681386]; RPL23 (IntAct/CORUM) [PMID 12777385, 14681386, 14681455, 25901680, 26684695, 30075139 and 2 more]; RPL23A (IntAct/CORUM) [PMID 12777385, 14681386, 14681455, 25901680, 26684695, 30075139 and 2 more]; RPL24 (IntAct/CORUM) [PMID 12777385, 14681386, 14681455, 25901680, 26684695, 30075139 and 2 more]; RPL26 (CORUM) [PMID 12777385, 14681386]; RPL27 (IntAct/CORUM) [PMID 12777385, 14681386, 14681455, 17507929, 25901680, 26684695 and 3 more]; RPL27A (IntAct/CORUM) [PMID 12777385, 14681386, 14681455, 25901680, 26684695, 30075139 and 2 more]; RPL28 (IntAct/CORUM) [PMID 12777385, 14681386, 14681455, 17507929, 25901680, 26684695 and 3 more]; RPL29 (IntAct/CORUM) [PMID 12777385, 14681386, 14681455, 25901680, 26684695, 30075139 and 2 more]; RPL3 (IntAct/CORUM) [PMID 12777385, 14681386, 14681455, 25901680, 30075139]; RPL30 (IntAct/CORUM) [PMID 12777385, 14681386, 14681455, 17507929, 25901680, 26684695 and 3 more]; RPL31 (IntAct/CORUM) [PMID 12777385, 14681386, 14681455, 25901680, 26684695, 30075139 and 2 more]; RPL32 (IntAct/CORUM) [PMID 12777385, 14681386, 14681455, 17507929, 25901680, 26684695 and 3 more]; RPL34 (IntAct/CORUM) [PMID 14681386, 14681455, 17507929, 25901680, 26684695, 30075139 and 2 more]; RPL35 (IntAct/CORUM) [PMID 12777385, 14681386, 14681455, 25901680, 26684695, 30075139 and 2 more]; RPL35A (IntAct/CORUM) [PMID 12777385, 14681386, 14681455, 17507929, 25901680, 26684695 and 3 more]; RPL36 (IntAct/CORUM) [PMID 12777385, 14681386, 14681455, 17507929, 25901680, 26684695 and 3 more]; RPL36A (IntAct/CORUM) [PMID 12777385, 14681386, 14681455, 25901680, 26684695, 30075139 and 2 more]; RPL37 (IntAct/CORUM) [PMID 14681386, 14681455, 25901680, 26684695, 30075139, 34081545 and 1 more]; RPL37A (IntAct/CORUM) [PMID 12777385, 14681386, 14681455, 17507929, 25901680, 26684695 and 3 more]; RPL38 (IntAct/CORUM) [PMID 14681386, 14681455, 25901680, 26684695, 30075139, 34081545 and 1 more]; RPL39 (IntAct/CORUM) [PMID 12777385, 14681386, 14681455, 25901680, 26684695, 30075139 and 2 more]; RPL39L (IntAct) [PMID 14681455, 25901680, 30075139]; RPL3L (IntAct) [PMID 14681455, 25901680, 26684695, 30075139, 34081545, 36517592]; RPL4 (IntAct/CORUM) [PMID 12777385, 14681386, 14681455, 25901680, 26684695, 30075139 and 2 more].
RPL15 is in a complex with RPL41 (IntAct/CORUM) [PMID 14681386, 14681455, 25901680, 26684695, 30075139, 34081545 and 1 more]; RPL5 (IntAct/CORUM) [PMID 12777385, 14681386, 14681455, 25901680, 26684695, 30075139 and 2 more]; RPL6 (IntAct/CORUM) [PMID 12777385, 14681386, 14681455, 25901680, 26684695, 30075139 and 2 more]; RPL7 (IntAct/CORUM) [PMID 12777385, 14681386, 14681455, 17507929, 25901680, 26684695 and 3 more]; RPL7A (IntAct/CORUM) [PMID 12777385, 14681386, 14681455, 17507929, 25901680, 26684695 and 3 more]; RPL8 (IntAct/CORUM) [PMID 12777385, 14681386, 14681455, 25901680, 26684695, 30075139 and 2 more]; RPL9 (IntAct/CORUM) [PMID 12777385, 14681386, 14681455, 25901680, 26684695, 30075139 and 2 more]; RPL9P7 (IntAct/CORUM) [PMID 12777385, 14681386, 14681455, 25901680, 26684695, 30075139 and 2 more]; RPL9P8 (IntAct/CORUM) [PMID 12777385, 14681386, 14681455, 25901680, 26684695, 30075139 and 2 more]; RPLP0 (IntAct/CORUM) [PMID 12777385, 14681386, 14681455, 25901680, 26684695, 30075139 and 2 more]; RPLP1 (IntAct/CORUM) [PMID 12777385, 14681386, 14681455, 17507929, 25901680, 26684695 and 3 more]; RPLP2 (IntAct/CORUM) [PMID 12777385, 14681386, 14681455, 17507929, 25901680, 26684695 and 3 more]; RPS10 (CORUM) [PMID 14681386]; RPS11 (CORUM) [PMID 12777385, 14681386]; RPS12 (CORUM) [PMID 12777385, 14681386]; RPS13 (CORUM) [PMID 12777385, 14681386]; RPS14 (CORUM) [PMID 12777385, 14681386]; RPS15 (CORUM) [PMID 12777385, 14681386]; RPS15A (CORUM) [PMID 12777385, 14681386]; RPS16 (CORUM) [PMID 12777385, 14681386]; RPS17 (CORUM) [PMID 12777385, 14681386]; RPS18 (CORUM) [PMID 12777385, 14681386]; RPS19 (CORUM) [PMID 14681386]; RPS2 (CORUM) [PMID 12777385, 14681386]; RPS20 (CORUM) [PMID 14681386].
RPL15 is in a complex with RPS21 (CORUM) [PMID 14681386]; RPS23 (CORUM) [PMID 12777385, 14681386]; RPS24 (CORUM) [PMID 12777385, 14681386]; RPS25 (CORUM) [PMID 14681386]; RPS26 (CORUM) [PMID 14681386]; RPS27 (CORUM) [PMID 14681386]; RPS27A (CORUM) [PMID 14681386]; RPS28 (CORUM) [PMID 14681386]; RPS29 (CORUM) [PMID 12777385, 14681386]; RPS3 (CORUM) [PMID 14681386]; RPS3A (CORUM) [PMID 12777385, 14681386]; RPS4X (CORUM) [PMID 14681386]; RPS4Y1 (CORUM) [PMID 14681386]; RPS5 (CORUM) [PMID 14681386]; RPS6 (CORUM) [PMID 12777385, 14681386]; RPS7 (CORUM) [PMID 12777385, 14681386]; RPS8 (CORUM) [PMID 12777385, 14681386]; RPS9 (CORUM) [PMID 12777385, 14681386]; RPSA (CORUM) [PMID 14681386]; RSL1D1 (CORUM) [PMID 12777385]; RSL24D1 (CORUM) [PMID 17507929]; SCYL2 (CORUM) [PMID 12777385]; SLC25A5 (CORUM) [PMID 12777385]; SNU13 (CORUM) [PMID 12777385]; SRP14 (CORUM) [PMID 12777385].
RPL15 is in a complex with SRPK1 (CORUM) [PMID 12777385]; TCOF1 (CORUM) [PMID 12777385]; TOP1 (CORUM) [PMID 12777385]; TUBA1A (CORUM) [PMID 12777385]; TUBB1 (CORUM) [PMID 12777385]; TUFM (CORUM) [PMID 12777385]; U2AF1 (CORUM) [PMID 12777385]; U2AF2 (CORUM) [PMID 12777385]; UBA52 (IntAct/CORUM) [PMID 14681386, 14681455, 25901680, 26684695, 30075139, 34081545 and 1 more]; YBX1 (CORUM) [PMID 12777385].